Organism: Homo sapiens
Source: Harmonizome dataset GO Biological Process Annotations 2023
Set type: biological process
Association: gene-biological process associations from curated gene annotations
Measurement: association by literature curation

Genes (26):
APBB2 ATP2B4 CCNQ CDKN1A CDKN1B DBF4 DBF4B DDB1 ERCC2 ERCC3 FBXW7 ING4 MLF1 MN1 NEK10 NEK11 PLK1 SIX3 TAF1 TCIM TFAP4 TP53 TRIM39 UBD XPC
ZNF16

Set: regulation of cell cycle phase transition
Any process that modulates the frequency, rate or extent of cell cycle phase transition. (Gene Ontology, GO_1901987)
Link: http://amigo.geneontology.org/amigo/term/GO_1901987
